# thyroid gland development (GO:0030878)

Organism: Homo sapiens
Source: miEAA, GO Annotations indirect mature

microRNAs (166):
hsa-let-7f-5p, hsa-miR-100-3p, hsa-miR-1180-3p, hsa-miR-1180-5p, hsa-miR-1207-5p, hsa-miR-1244, hsa-miR-1247-3p, hsa-miR-1252-5p, hsa-miR-125a-5p, hsa-miR-125b-5p, hsa-miR-129-5p, hsa-miR-146a-3p, hsa-miR-146b-5p, hsa-miR-1470, hsa-miR-150-5p, hsa-miR-1538, hsa-miR-155-5p, hsa-miR-17-3p, hsa-miR-1827, hsa-miR-185-5p, hsa-miR-1908-5p, hsa-miR-1910-3p, hsa-miR-192-3p, hsa-miR-193b-3p, hsa-miR-1976,
hsa-miR-199a-5p, hsa-miR-199b-5p, hsa-miR-203a-3p, hsa-miR-204-5p, hsa-miR-20a-3p, hsa-miR-2114-3p, hsa-miR-2117, hsa-miR-2467-3p, hsa-miR-26a-5p, hsa-miR-26b-5p, hsa-miR-301a-5p, hsa-miR-301b-5p, hsa-miR-30b-5p, hsa-miR-31-5p, hsa-miR-3156-3p, hsa-miR-3156-5p, hsa-miR-3179, hsa-miR-3183, hsa-miR-3200-5p, hsa-miR-3202, hsa-miR-324-3p, hsa-miR-324-5p, hsa-miR-335-5p, hsa-miR-33a-5p, hsa-miR-33b-5p,
hsa-miR-345-3p, hsa-miR-345-5p, hsa-miR-3606-3p, hsa-miR-3611, hsa-miR-3612, hsa-miR-3613-3p, hsa-miR-362-5p, hsa-miR-3622b-5p, hsa-miR-3667-3p, hsa-miR-383-3p, hsa-miR-3909, hsa-miR-3921, hsa-miR-3940-5p, hsa-miR-3960, hsa-miR-422a, hsa-miR-4257, hsa-miR-4271, hsa-miR-4273, hsa-miR-4279, hsa-miR-4301, hsa-miR-4319, hsa-miR-4324, hsa-miR-4329, hsa-miR-4446-5p, hsa-miR-4467,
hsa-miR-4482-3p, hsa-miR-4493, hsa-miR-4507, hsa-miR-4652-3p, hsa-miR-4653-5p, hsa-miR-4667-3p, hsa-miR-4668-3p, hsa-miR-4677-5p, hsa-miR-4695-3p, hsa-miR-4703-3p, hsa-miR-4706, hsa-miR-4710, hsa-miR-4723-3p, hsa-miR-4725-3p, hsa-miR-4728-3p, hsa-miR-4732-3p, hsa-miR-4743-3p, hsa-miR-4745-3p, hsa-miR-4747-3p, hsa-miR-4747-5p, hsa-miR-4749-5p, hsa-miR-4755-5p, hsa-miR-4763-3p, hsa-miR-4766-5p, hsa-miR-4781-5p,
hsa-miR-4786-5p, hsa-miR-4790-3p, hsa-miR-484, hsa-miR-5006-3p, hsa-miR-500b-5p, hsa-miR-501-5p, hsa-miR-505-5p, hsa-miR-511-5p, hsa-miR-513a-3p, hsa-miR-513c-3p, hsa-miR-514a-3p, hsa-miR-514b-3p, hsa-miR-5196-5p, hsa-miR-548c-3p, hsa-miR-550b-2-5p, hsa-miR-555, hsa-miR-5697, hsa-miR-5702, hsa-miR-580-5p, hsa-miR-605-5p, hsa-miR-6126, hsa-miR-6132, hsa-miR-615-3p, hsa-miR-623, hsa-miR-628-5p,
hsa-miR-629-5p, hsa-miR-650, hsa-miR-6511a-5p, hsa-miR-663a, hsa-miR-670-5p, hsa-miR-6728-3p, hsa-miR-6734-3p, hsa-miR-6739-3p, hsa-miR-6740-3p, hsa-miR-6740-5p, hsa-miR-6769b-3p, hsa-miR-6778-3p, hsa-miR-6780b-5p, hsa-miR-6787-5p, hsa-miR-6814-5p, hsa-miR-6817-3p, hsa-miR-6819-3p, hsa-miR-6820-5p, hsa-miR-6823-3p, hsa-miR-6832-3p, hsa-miR-6836-5p, hsa-miR-6839-3p, hsa-miR-6844, hsa-miR-6845-3p, hsa-miR-6852-3p,
hsa-miR-6873-3p, hsa-miR-6877-3p, hsa-miR-6881-5p, hsa-miR-7110-3p, hsa-miR-7111-3p, hsa-miR-7114-3p, hsa-miR-7156-5p, hsa-miR-7159-3p, hsa-miR-7161-3p, hsa-miR-744-5p, hsa-miR-758-3p, hsa-miR-769-5p, hsa-miR-7855-5p, hsa-miR-8068, hsa-miR-8072, hsa-miR-937-5p
